# corpus callosum development (GO:0022038)

Organism: Homo sapiens
Source: miEAA, GO Annotations indirect mature

microRNAs (85):
hsa-miR-155-5p, hsa-miR-185-5p, hsa-miR-6835-5p, hsa-miR-6797-5p, hsa-miR-30b-3p, hsa-miR-663a, hsa-miR-149-3p, hsa-miR-9500, hsa-miR-377-3p, hsa-miR-4728-5p, hsa-miR-6824-3p, hsa-miR-7150, hsa-miR-3689c, hsa-miR-342-3p, hsa-miR-6778-5p, hsa-miR-532-3p, hsa-miR-3191-5p, hsa-miR-588, hsa-miR-7106-5p, hsa-miR-330-5p, hsa-miR-4264, hsa-miR-4767, hsa-miR-6820-5p, hsa-miR-6803-5p, hsa-miR-4779,
hsa-miR-2116-3p, hsa-miR-6779-5p, hsa-miR-6764-3p, hsa-miR-6780a-5p, hsa-miR-1238-3p, hsa-miR-1233-5p, hsa-miR-548s, hsa-miR-3689b-3p, hsa-miR-4453, hsa-miR-4651, hsa-miR-4538, hsa-miR-4701-5p, hsa-miR-4736, hsa-miR-1908-5p, hsa-miR-3665, hsa-miR-6883-5p, hsa-miR-518c-5p, hsa-miR-6799-5p, hsa-miR-208a-5p, hsa-miR-326, hsa-miR-129-1-3p, hsa-miR-218-5p, hsa-miR-7705, hsa-miR-6814-5p, hsa-miR-4713-5p,
hsa-miR-3187-3p, hsa-miR-765, hsa-miR-208b-5p, hsa-miR-8485, hsa-miR-150-5p, hsa-miR-6752-5p, hsa-miR-6780a-3p, hsa-miR-7-5p, hsa-miR-197-3p, hsa-miR-4529-5p, hsa-miR-1249-5p, hsa-miR-3186-5p, hsa-miR-6870-5p, hsa-miR-608, hsa-miR-4797-3p, hsa-miR-6787-5p, hsa-miR-7111-3p, hsa-miR-222-3p, hsa-miR-4435, hsa-miR-1251-5p, hsa-miR-124-3p, hsa-miR-7110-5p, hsa-miR-16-1-3p, hsa-miR-6785-5p, hsa-miR-34a-5p,
hsa-miR-6077, hsa-miR-1273h-5p, hsa-miR-6881-3p, hsa-miR-6751-5p, hsa-miR-603, hsa-miR-6842-5p, hsa-miR-128-3p, hsa-miR-3689a-3p, hsa-miR-129-2-3p, hsa-miR-92a-3p
